Organism: Homo sapiens
Source: Harmonizome dataset MW Enzyme Metabolite Associations
Set type: metabolite
Association: protein-metabolite associations from low-throughput or high-throughput metabolomics studies
Measurement: association by data aggregation

Genes (13):
RRM1, AK5, NME2, NME4, RRM2B, NME1, RRM2, AK2, NME1-NME2, AK1, PKM, PKLR, NME6

Gene set: dADP
A purine 2'-deoxyribonucleoside 5'-diphosphate having adenine as the nucleobase. (Chemical Entities of Biological Interest Ontology, CHEBI_16174)
Link: https://www.kegg.jp/entry/C00206
